galanin receptor activity
Sus scrofa, Gene Ontology annotations

Combining with galanin to initiate a change in cell activity.

Identifier: GO:0004966
Parent terms: is a neuropeptide receptor activity
Aspect: molecular function
Evidence codes: IBA biological aspect of ancestor; IEA electronic annotation; ISS sequence or structural similarity

Genes annotated directly (4):
- GAL (galanin and GMAP prepropeptide): enables, IEA; ISS
- GALR1 (galanin receptor 1): enables, IEA; IBA
- GALR2 (galanin receptor 2): enables, IEA
- GALR3 (galanin receptor 3): enables, IEA; IBA

Genes annotated directly: enables, IBA (4):
MCHR2, CYSLTR2, RXFP3, CYSLTR1
